familial isolated hypoparathyroidism 2
Xenopus laevis, Alliance of Genome Resources disease annotations

A familial isolated hypoparathyroidism that has material basis in homozygous mutation in the glial cells missing transcription factor-2 GCM2 gene on chromosome 6p24. Some patients have been reported with heterozygous mutations in the GCM2 gene.

Identifier: DOID:0061151
Synonyms: FIH2
Parent terms: is a autosomal dominant disease; is a autosomal recessive disease; is a familial isolated hypoparathyroidism
Evidence codes: IEA electronic annotation

Associated genes (2):
- gcm2.L (glial cells missing homolog 2 L homeolog): implicated via orthology, IEA based on GCM2 (Hsa)
- gcm2.S (glial cells missing homolog 2 S homeolog): implicated via orthology, IEA based on GCM2 (Hsa)
